GO term: 5'-flap endonuclease activity
Species: Sus scrofa
Database: Gene Ontology annotations
Description: Catalysis of the cleavage of a 5' flap structure in DNA, but not other DNA structures; processes the 5' ends of Okazaki fragments in lagging strand DNA synthesis.
Identifier: GO:0017108
Synonyms: 5' flap endonuclease activity
Parent terms: is a DNA endonuclease activity, producing 5'-phosphomonoesters; is a flap endonuclease activity
Aspect: molecular function
Evidence codes: IBA biological aspect of ancestor; IEA electronic annotation

Genes annotated directly (6):
- FEN1 (flap structure-specific endonuclease 1): enables, IBA; IEA
- EXO1 (exonuclease 1): enables, IBA
- GEN1 (GEN1 Holliday junction 5' flap endonuclease): enables, IBA; IEA
- SLX1A (structure-specific endonuclease subunit SLX1A): enables, IEA; IBA
- DNA2 (DNA replication helicase/nuclease 2): enables, IBA; IEA
- MGME1 (mitochondrial genome maintenance exonuclease 1): enables, IBA
